regulation of toll-like receptor signaling pathway (GO:0034121)
Homo sapiens, miEAA, GO Annotations indirect mature

microRNAs (26):
- hsa-miR-124-3p
- hsa-miR-142-3p
- hsa-miR-155-5p
- hsa-miR-196b-5p
- hsa-miR-204-5p
- hsa-miR-26b-5p
- hsa-miR-3116
- hsa-miR-3187-3p
- hsa-miR-3190-5p
- hsa-miR-335-5p
- hsa-miR-34a-5p
- hsa-miR-375-3p
- hsa-miR-4438
- hsa-miR-448
- hsa-miR-4495
- hsa-miR-4529-5p
- hsa-miR-455-5p
- hsa-miR-6516-3p
- hsa-miR-661
- hsa-miR-6807-5p
- hsa-miR-6872-3p
- hsa-miR-7-5p
- hsa-miR-7151-3p
- hsa-miR-8064
- hsa-miR-8485
- hsa-miR-98-5p
